Organism: Homo sapiens
Source: Probes & Drugs

Targets (9):
- CASP7 (caspase 7): biochemical pActivity 4.9
- TSHR (thyroid stimulating hormone receptor): biochemical pActivity 4.7
- MAPT (microtubule associated protein tau): biochemical pActivity 4.6
- CASP1 (caspase 1): biochemical pActivity 5.3
- TGR: biochemical pActivity 4.25
- FFP: biochemical pActivity 4.05
- KDM4E (lysine demethylase 4E): biochemical pActivity 4.6
- HSD17B10 (hydroxysteroid 17-beta dehydrogenase 10): biochemical pActivity 4.6
- MCL1 (MCL1 apoptosis regulator, BCL2 family member): biochemical pActivity 5.45

Compound: GNF-PF-3955
